Organism: Mus musculus
Source: Gene Ontology annotations
Aspect: biological process
Evidence codes: IMP mutant phenotype

Genes annotated directly (3):
- Flt3 (FMS-like tyrosine kinase 3): acts upstream of or within, IMP PMID:7621074
- Gata3 (GATA binding protein 3): acts upstream of or within, IMP PMID:19934022
- Spi1 (Spi-1 proto-oncogene): involved in, IMP PMID:30171019

GO term: pro-T cell differentiation
The process in which a precursor cell type acquires the specialized features of a pro-T cell. Pro-T cells are the earliest stage of the T cell lineage but are not fully committed.
Identifier: GO:0002572
Synonyms: pro-T lymphocyte differentiation
Parent terms: is a lymphoid progenitor cell differentiation; part of T cell differentiation
